GO term: BRCA1-B complex
Species: Saccharomyces cerevisiae S288C
Database: Gene Ontology annotations
Description: A protein complex that contains the BRCA1-BARD1 heterodimer, BACH1 and TopBP1, and binds to DNA during S phase at DNA damage sites.
Identifier: GO:0070532
Parent terms: is a nuclear protein-containing complex
Aspect: cellular component
Evidence codes: IBA biological aspect of ancestor

Genes annotated directly (1):
- DPB11 (protein kinase activating protein DPB11): part of, IBA
